microRNA set: DHTKD1
Species: Homo sapiens
Database: miEAA, miRTarBase mature

microRNAs (68):
hsa-miR-186-3p, hsa-miR-660-3p, hsa-miR-378a-5p, hsa-miR-1976, hsa-miR-1343-3p, hsa-miR-6787-5p, hsa-miR-3934-5p, hsa-miR-6852-5p, hsa-miR-92a-3p, hsa-miR-939-3p, hsa-miR-6747-3p, hsa-miR-6512-3p, hsa-miR-640, hsa-miR-764, hsa-miR-23b-5p, hsa-miR-6780a-3p, hsa-miR-6720-5p, hsa-miR-4763-3p, hsa-miR-1207-5p, hsa-miR-1908-5p, hsa-miR-1238-3p, hsa-miR-23a-5p, hsa-miR-4722-3p, hsa-miR-1304-3p, hsa-miR-6736-3p,
hsa-miR-4723-3p, hsa-miR-4753-3p, hsa-miR-6881-5p, hsa-miR-6878-3p, hsa-miR-5585-3p, hsa-miR-1226-3p, hsa-miR-4736, hsa-miR-6787-3p, hsa-miR-4772-3p, hsa-let-7b-5p, hsa-miR-5586-5p, hsa-miR-6746-3p, hsa-miR-6790-3p, hsa-miR-138-2-3p, hsa-miR-212-5p, hsa-miR-7150, hsa-miR-6849-3p, hsa-miR-1228-5p, hsa-miR-6873-3p, hsa-miR-150-5p, hsa-miR-6881-3p, hsa-miR-125a-3p, hsa-miR-663a, hsa-miR-16-5p, hsa-miR-4279,
hsa-miR-6817-3p, hsa-miR-1296-5p, hsa-miR-130b-5p, hsa-miR-6890-3p, hsa-miR-6778-3p, hsa-miR-6727-3p, hsa-miR-6821-3p, hsa-miR-7159-3p, hsa-miR-7110-3p, hsa-miR-3183, hsa-miR-6783-3p, hsa-miR-7111-3p, hsa-miR-670-3p, hsa-miR-4482-3p, hsa-miR-129-5p, hsa-miR-4695-3p, hsa-miR-6769b-3p, hsa-miR-6742-3p
